ZNF90 (zinc finger protein 90)
Homo sapiens, ChEA3 tissue library, osteoblast

Content: genes co-expressed with the factor in samples of this tissue

Co-expressed genes (300):
TLCD3B, MAST1, NOTCH4, GNL1, PADI4, GNG4, HAP1, MGC2752, CD33, HMCN2, SNX8, CENPL, PELP1, SLC52A1, INGX, SLC37A2, RTBDN, TMEM145, ACBD7, SPIRE2, SCN2B, STAP2, MYH16, PGA3, ZAN,
PTPRT, CES3, RP11-804M7.1, CDC42BPG, ANP32B, RIMS2, DLGAP3, LOXHD1, DNAH3, AK7, CLEC4M, MAP4K1, IZUMO2, AL353898.1, PCDH11Y, CTD-2521M24.4, AL691477.1, KLK10, CAPN11, CD300LG, ELOCP33, RP11-809N15.3, GUCY2GP, CUX2, CHGB,
CCDC27, ZNF831, DHODH, CHAF1A, MUC4, MS4A4E, SLC13A2, PRSS40A, DEFB132, GNRHR2, HNRNPA1P40, CPLX2, STUM, KCNJ5, IGSF9, SCN4A, REXO1L1P, PRND, ROCK1P1, TMPRSS3, NANOG, RP11-331G2.6, AC009299.4, PYHIN1, NEU2,
ZNRF4, HBG2, EPHA10, ZNF556, KIF1C, SVOP, BCL2L15, TMC8, CDK11B, RP11-483E23.2, MUC3A, BTNL9, PABIR3, PDE1B, AC156455.2, RP4-576H24.2, GOLGA6L2, ZSWIM9, APOBEC3A, CFAP74, CRX, MUC16, PLEKHA4, AC079355.1, AC008069.2,
CHRNB4, MED9, SPTB, USP17L11, RBBP8NL, FCRL2, OTOG, RP11-432M8.2, RP11-432M8.5, ITGAL, IL40, FUT6, MUC2, PRRG4, GPX5, FGD2, CD22, SGSM1, CLVS1, PRPS1L1, SLC36A2, VPREB1, KLC3, SPP2, LA16C-60G3.7,
LPA, PGLYRP2, IL10, TCAM1P, RP11-223J15.2, PCSK5, PTAFR, HRG, VCX, WDFY4, CEACAM22P, SLC4A5, AHCYP5, VSIG1, OR51C1, DYDC1, AKAP8P1, CFAP92, GOLGA6L6, P2RX5-TAX1BP3, CA5A, HP, ASGR2, DNAH9, CTD-3088G3.8,
OR10H2, PRR20A, PRR20B, PRR20D, PRR20E, SALL4P2, OR6K6, RP11-321E2.2, SRCIN1, CYP2B6, PRR20C, CFAP54, TSBP1, OR2Z1, GH1, AC073065.3, RP11-153M7.3, RP11-22N12.2, FFAR3, CEACAM18, NLRP12, UNC93A, CDK5P1, ATP1A4, HM190170.1,
MC2R, HTR3A, RP4-701O16.5, NR1H4, MUC22, TMEM202, CENPB, DOCK8, AC110926.4, PGBP, IL9RP2, KRTAP10-1, OR51G1, ADAM20P3, KRT8P19, LCE2C, OR7E41P, OR8B2, RP11-560A7.1, RP11-822E23.5, KRTAP19-2, RP11-185O21.1, RP11-96J19.4, RP11-983G14.5, SSX8P,
CRYGB, RP11-688D15.2, SIGLEC20P, CNN2P3, KRTAP12-1, RP11-8P13.1, MARK2P11, NOS2P1, RP11-451H23.2, CH17-53B9.4, CCDC157, TAAR8, RP11-204E4.4, RP11-10O17.1, CD3D, AGXT, KIR2DL4, KRT18P67, C2CD3, OR7E25P, VN2R3P, AC092568.1, FAM32BP, IQCF4P, GHRH,
KLHL6, OTOP3, RP11-62G11.1, AMHR2, LY6L, ALLC, VAV1, ARL5C, HMHB1, PRODH2, ABC7-481722F1.1, AC004006.2, AC005626.3, AC007568.1, AC011233.2, AC068831.12, AC073143.1, AC079776.6, AC093698.4, AC104843.4, AC105443.2, AC113618.2, AC130464.1, AC134915.1, AF003529.2,
AF146191.8, AF238378.7, AFM, AGGF1P7, AL133247.3, AL591704.9, AP000350.7, AP000648.6, APOBEC1, ARL2BPP7, ACNATP, BIRC8, BMI1P1, BNIP3P31, C1QBPP1, CABP2, CARTPT, CATSPER4, CCT4P1, CEACAM4, CH17-118O6.4, CHEK2P3, CLEC6A, CLRN2, CTA-150C2.20,
CTB-23I7.2, CTBP2P1, CTC-360J11.6, CTC-447K7.1, CTC-457E21.7, CTC-499B15.1, CTD-2017D15.1, CTD-2151A2.3, CTD-2267G17.2, CTD-2355J17.2, CTHRC1P1, CUL4AP1, CYCSP44, CYP2AC1P, CYP4F10P, DEFA4, DEFB121, DUX4L8, EIF5P2, ELL2P2, ELL2P3, EXOGP1, FGF3, FXYD6P2, GAPDHP26
